Organism: Rattus norvegicus
Source: Alliance of Genome Resources disease annotations
Evidence codes: IEA electronic annotation; IEP expression pattern

Associated genes (14):
- Ccl12 (C-C motif chemokine ligand 12): marker via orthology, IEA based on CCL2 (Hsa)
- Ccl2 (C-C motif chemokine ligand 2): marker via orthology, IEA based on CCL2 (Hsa)
- Ccl20 (C-C motif chemokine ligand 20): marker via orthology, IEA based on CCL20 (Hsa)
- Ccr2 (C-C motif chemokine receptor 2): marker via orthology, IEA based on CCR2 (Hsa)
- Ccr6 (C-C motif chemokine receptor 6): marker via orthology, IEA based on CCR6 (Hsa)
- Cyp2c24 (cytochrome P450, family 2, subfamily c, polypeptide 24): implicated via orthology, IEA based on CYP2C19 (Hsa)
- Cyp2c55 (cytochrome P450, family 2, subfamily c, polypeptide 55): implicated via orthology, IEA based on CYP2C19 (Hsa)
- Cyp2c6 (cytochrome P450, family 2, subfamily C, polypeptide 6): implicated via orthology, IEA based on CYP2C19 (Hsa)
- Cyp2c66 (cytochrome P450, family 2, subfamily c, polypeptide 66): implicated via orthology, IEA based on CYP2C19 (Hsa)
- Mbl2 (mannose binding lectin 2): implicated via orthology, IEA based on MBL2 (Hsa)
- Ptx3 (pentraxin 3): implicated via orthology, IEA based on PTX3 (Hsa)
- RT1-Db1 (RT1 class II, locus Db1): marker, IEP PMID:20377877
- Tlr2 (toll-like receptor 2): marker, IEP PMID:19474209
- Tlr4 (toll-like receptor 4): marker, IEP PMID:19474209

Further genes annotated to more specific terms (127):
- Stat4 (signal transducer and activator of transcription 4)
- Chia (chitinase, acidic)
- Eloa (elongin A)
- Lbp (lipopolysaccharide binding protein)
- Sec13-ps2 (SEC13 homolog, nuclear pore and COPII coat complex component, pseudogene 2)
- RT1-Bb (RT1 class II, locus Bb)
- Dennd1b (DENN domain containing 1B)
- Tlr6 (toll-like receptor 6)
- Cd209c (CD209c molecule)
- RT1-CE1 (RT1 class I, locus1)
- Nup43 (nucleoporin 43)
- Ftl1l7 (ferritin light chain 1 like 7)
- Ighe (immunoglobulin heavy constant epsilon)
- RT1-M2 (RT1 class Ib, locus M2)
- Tnfrsf1a (TNF receptor superfamily member 1A)
- Ada (adenosine deaminase)
- Ccl17 (C-C motif chemokine ligand 17)
- Il17rc (interleukin 17 receptor C)
- Clec7a (C-type lectin domain containing 7A)
- Ptgdr2 (prostaglandin D2 receptor 2)
- Vegfa (vascular endothelial growth factor A)
- Ftl1 (ferritin light chain 1)
- Bpi (bactericidal/permeability-increasing protein)
- LOC100360087 (ferritin light chain 1-like)
- Arpc5l (actin related protein 2/3 complex, subunit 5-like)
- Il1b (interleukin 1 beta)
- Cfb (complement factor B)
- Lpin2 (lipin 2)
- Il33 (interleukin 33)
- Hhex (hematopoietically expressed homeobox)
- Il1r1 (interleukin 1 receptor type 1)
- Traf3ip2 (Traf3 interacting protein 2)
- Rragc (Ras-related GTP binding C)
- Ftmt (ferritin mitochondrial)
- Fut9 (fucosyltransferase 9)
- Fthl17fl (ferritin, heavy polypeptide-like 17, member F like)
- Smap2 (small ArfGAP2)
- Stat1 (signal transducer and activator of transcription 1)
- Comt (catechol-O-methyltransferase)
- Anp32b (acidic nuclear phosphoprotein 32 family member B)
- LOC102549852 (ferritin light chain 1-like)
- Muc1 (mucin 1, cell surface associated)
- Il17f (interleukin 17F)
- Eif4e1b (eukaryotic translation initiation factor 4E family member 1B)
- 4933416E14Rikl (RIKEN cDNA 4933416E14 gene like)
- Pstpip2 (proline-serine-threonine phosphatase-interacting protein 2)
- Ftl1l6 (ferritin light chain 1 like 6)
- Cxcr3 (C-X-C motif chemokine receptor 3)
- Smarce1 (SWI/SNF related BAF chromatin remodeling complex subunit E1)
- RGD1560203 (similar to ferritin heavy polypeptide-like 17)
- RT1-A1 (RT1 class Ia, locus A1)
- Prkd2 (protein kinase D2)
- H2-m10.6l (histocompatibility 2, M region locus 10.6 like)
- Il17ra (interleukin 17 receptor A)
- Tnf (tumor necrosis factor)
- Anp32e (acidic nuclear phosphoprotein 32 family member E)
- Il15 (interleukin 15)
- Cd209d (CD209d molecule)
- Itih4 (inter-alpha-trypsin inhibitor heavy chain 4)
- Rragd (Ras-related GTP binding D)
- Smap1 (small ArfGAP 1)
- Nos2 (nitric oxide synthase 2)
- Anp32a (acidic nuclear phosphoprotein 32 family member A)
- Il1a (interleukin 1 alpha)
- Azin1 (antizyme inhibitor 1)
- Il1rn (interleukin 1 receptor antagonist)
- Cd274 (CD274 molecule)
- Sec13 (SEC13, nuclear pore and COPII component)
- LOC120099305 (ferritin heavy chain-like)
- RT1-A2 (RT1 class Ia, locus A2)
- S100b (S100 calcium binding protein B)
- RT1-CE14 (RT1 class I, locus CE14)
- Prkd1 (protein kinase D1)
- Csf2 (colony stimulating factor 2)
- LOC100362384 (ferritin light chain 1-like)
- Pdcd1 (programmed cell death 1)
- Skp1 (S-phase kinase-associated protein 1)
- Fgf2 (fibroblast growth factor 2)
- Cd209a (CD209a molecule)
- Eif4e (eukaryotic translation initiation factor 4E)
- Cct2 (chaperonin containing TCP1 subunit 2)
- RT1-S3 (RT1 class Ib, locus S3)
- RT1-B (RT1 class II, locus B)
- Ubxn4 (UBX domain protein 4)
- Fth1l1 (ferritin heavy chain 1 like 1)
- Ager (advanced glycosylation end product-specific receptor)
- Mapk8 (mitogen-activated protein kinase 8)
- Cftr (CF transmembrane conductance regulator)
- Tlr1 (toll-like receptor 1)
- Fth1 (ferritin heavy chain 1)
- RT1-CE11 (RT1 class I, locus CE11)
- Trmt6 (tRNA methyltransferase 6 non-catalytic subunit)
- Ftl1l2 (ferritin light chain 1 like 2)
- Fut7 (fucosyltransferase 7)
- Ltf (lactotransferrin)
- Cd209el1 (CD209e molecule like 1)
- Arf6 (ARF GTPase 6)
- Hbbl1 (hemoglobin subunit beta like 1)
- RT1-Db2 (RT1 class II, locus Db2)
- Fthl17b (ferritin, heavy polypeptide-like 17, member B)
- Il18 (interleukin 18)
- Plat (plasminogen activator, tissue type)
- Cd209e (CD209e molecule)
- Clec1a (C-type lectin domain family 1, member A)
- RT1-CE2 (RT1 class I, locus CE2)
- Ftl1l1 (ferritin light chain 1 like 1)
- Rela (RELA proto-oncogene, NF-kB subunit)
- Hbb-b1 (hemoglobin, beta adult major chain)
- Cd209al1 (CD209a molecule like 1)
- RT1-CE16 (RT1 class I, locus CE16)
- Crp (C-reactive protein)
- Ftl1-ps14 (ferritin light chain 1, pseudogene 14)
- Chit1 (chitinase 1)
- Fut4 (fucosyltransferase 4)
- Dhx36 (DEAH-box helicase 36)
- Fth1-ps5 (ferritin heavy chain 1, pseudogene 5)
- Il1rl1 (interleukin 1 receptor-like 1)
- Tlr9 (toll-like receptor 9)
- Arpc5 (actin related protein 2/3 complex, subunit 5)
- Ftl1l5 (ferritin light chain 1 like 5)
- Prkd3 (protein kinase D3)
- Cd209al3 (CD209a molecule like 3)
- Gc (vitamin D binding protein)
- C3 (complement C3)
- Fthl17a (ferritin, heavy polypeptide-like 17, member A)
- Hbb-bt (hemoglobin, beta adult t chain)
- RT1-M10-ps4 (RT1 class I, locus M10, pseudogene 4)

Disease: fungal infectious disease
A disease by infectious agent that results in infection, has material basis in Fungi, which pass the resistance barriers of the human or animal body.
Identifier: DOID:1564
Synonyms: Fungal Disease; fungal diseases; Fungal Infection; fungal infections; Fungus Disease; Fungus Diseases
Parent terms: is a Bacterial Infections and Mycoses
Child terms with annotated genes: cutaneous mycosis (60); subcutaneous mycosis (1); systemic mycosis (131); infective endocarditis (1); osteomyelitis (10); cryptococcosis (4); Central Nervous System Fungal Infections (3); Zygomycosis (3); Fungal Lung Diseases (52); Invasive Fungal Infections (36); Pneumocystis Infections (8)
